protein insertion into mitochondrial outer membrane
Candida albicans SC5314, Gene Ontology annotations

The process comprising the insertion of proteins from outside the organelle into the mitochondrial outer membrane, mediated by large outer membrane translocase complexes.

Identifier: GO:0045040
Synonyms: mitochondrial outer membrane protein import; protein import into mitochondrial outer membrane; protein transport into mitochondrial outer membrane
Parent terms: is a outer mitochondrial membrane organization; is a protein insertion into mitochondrial membrane
Aspect: biological process
Evidence codes: IBA biological aspect of ancestor; IEA electronic annotation; IMP mutant phenotype

Genes annotated directly (2):
- CAALFM_CR00890CA (uncharacterized protein): acts upstream of or within, IEA | involved in, IBA
- SAM51 (Sam51p): acts upstream of or within, IMP PMID:23151513 | involved in, IBA

Genes annotated directly: involved in, IBA (5):
- MDM10 (Mdm10p)
- MIM1 (Mim1p)
- SAM37 (SAM complex subunit)
- SAM50 (SAM complex subunit)
- TOM7 (Tom7p)
